Compound: NMDA
Organism: Homo sapiens
Source: DGIdb

Targets (9):
- EHMT2 (euchromatic histone lysine methyltransferase 2): DTC
- GRIN1 (glutamate ionotropic receptor NMDA type subunit 1): agonist; GuideToPharmacology
- GRIN2A (glutamate ionotropic receptor NMDA type subunit 2A): agonist; GuideToPharmacology
- GRIN2B (glutamate ionotropic receptor NMDA type subunit 2B): agonist; GuideToPharmacology
- GRIN2C (glutamate ionotropic receptor NMDA type subunit 2C): agonist; GuideToPharmacology
- GRIN2D (glutamate ionotropic receptor NMDA type subunit 2D): agonist; GuideToPharmacology
- HSD17B10 (hydroxysteroid 17-beta dehydrogenase 10): DTC
- KDM4A (lysine demethylase 4A): DTC
- TSHR (thyroid stimulating hormone receptor): DTC
